Curated Gene Ontology annotations of one organism
Evidence codes: EXP inferred from experiment; IDA direct assay

DNA (cytosine-5-)-methyltransferase activity (molecular function, GO:0003886)
- aplIM (Type II methyltransferase M.AplI): enables, IDA PMID:23563565

argininosuccinate lyase activity (molecular function, GO:0004056)
- argH (Argininosuccinate lyase): enables, EXP PMID:35583703

type II site-specific deoxyribonuclease activity (molecular function, GO:0009036)
- aplIR (Type II restriction enzyme AplI): enables, IDA PMID:23563565

Organism: Limnospira platensis NIES-39
